Organism: Arabidopsis thaliana
Source: Gene Ontology annotations
Aspect: molecular function
Further genes annotated only to more specific terms: 1476
Evidence codes: IEA electronic annotation

Genes annotated directly: enables, IEA (20):
- ETR1 (Signal transduction histidine kinase, hybrid-type, ethylene sensor)
- WOL (CHASE domain containing histidine kinase protein)
- FKGP (L-fucokinase/GDP-L-fucose pyrophosphorylase)
- RP2 (PPDK regulatory protein 2)
- CDS5 (cytidinediphosphate diacylglycerol synthase 5)
- RP1
- HK5 (histidine kinase 5)
- HK2 (histidine kinase 2)
- AT5G17250 (Alkaline-phosphatase-like family protein)
- CKI1
- AT1G22660 (Polynucleotide adenylyltransferase family protein)
- HK1 (histidine kinase 1)
- HK3 (histidine kinase 3)
- ERS1 (ethylene response sensor 1)
- CDS1 (CDP-diacylglycerol synthase 1)
- PPDK (pyruvate orthophosphate dikinase)
- CDS4 (cytidinediphosphate diacylglycerol synthase 4)
- PDK (pyruvate dehydrogenase kinase)
- CDS2 (cytidinediphosphate diacylglycerol synthase 2)
- AT4G26770 (Phosphatidate cytidylyltransferase family protein)

GO term: transferase activity, transferring phosphorus-containing groups
Catalysis of the transfer of a phosphorus-containing group from one compound (donor) to another (acceptor).
Identifier: GO:0016772
Parent terms: is a transferase activity
Child terms with annotated genes: kinase activity (1294); phosphotransferase activity, alcohol group as acceptor (1248); phosphotransferase activity, carboxyl group as acceptor (11); phosphotransferase activity, nitrogenous group as acceptor (17); phosphotransferase activity, phosphate group as acceptor (32); diphosphotransferase activity (13); nucleotidyltransferase activity (157); phosphotransferase activity, for other substituted phosphate groups (25); phosphotransferase activity, paired acceptors (3)
